Organism: Homo sapiens
Source: Harmonizome dataset GO Biological Process Annotations 2023
Set type: biological process
Association: gene-biological process associations from curated gene annotations
Measurement: association by literature curation

Genes (24):
BACE1, CTNNB1, ITGAM, TFAP2A, GRN, BAX, PRNP, TFAP2B, PCSK9, EPHA7, NUPR1, NF1, CDK5R1, ATF4, CCL3, TYROBP, TNF, SRPK2, FOXO3, MCL1, DDIT3, TGFB2, FBXW7, CDK5

Gene list: positive regulation of neuron apoptotic process
Any process that activates or increases the frequency, rate or extent of cell death of neurons by apoptotic process. (Gene Ontology, GO_0043525)
Link: http://amigo.geneontology.org/amigo/term/GO_0043525
